Organism: Homo sapiens
Source: Harmonizome dataset GO Biological Process Annotations 2025
Set type: biological process
Association: gene-biological process associations from curated gene annotations
Measurement: association by literature curation

Genes (122):
- BDKRB2 (bradykinin receptor B2)
- PILRB (paired immunoglobin like type 2 receptor beta)
- NTRK2 (neurotrophic receptor tyrosine kinase 2)
- PTK6 (protein tyrosine kinase 6)
- IL31RA (interleukin 31 receptor A)
- FGR (FGR proto-oncogene, Src family tyrosine kinase)
- NEDD9 (neural precursor cell expressed, developmentally down-regulated 9)
- DOK3 (docking protein 3)
- CSF1R (colony stimulating factor 1 receptor)
- PTN (pleiotrophin)
- ECSIT (ECSIT signaling integrator)
- SLTM (SAFB like transcription modulator)
- INSRR (insulin receptor related receptor)
- STAP1 (signal transducing adaptor family member 1)
- NGF (nerve growth factor)
- PDGFRB (platelet derived growth factor receptor beta)
- TYRO3 (TYRO3 protein tyrosine kinase)
- LIFR (LIF receptor subunit alpha)
- IL6ST (interleukin 6 cytokine family signal transducer)
- CD3E (CD3 epsilon subunit of T-cell receptor complex)
- CRKL (CRK like proto-oncogene, adaptor protein)
- KDR (kinase insert domain receptor)
- BCAR1 (BCAR1 scaffold protein, Cas family member)
- PTPRU (protein tyrosine phosphatase receptor type U)
- ERBB3 (erb-b2 receptor tyrosine kinase 3)
- GRAPL (GRB2 related adaptor protein like)
- RYK (receptor like tyrosine kinase)
- ACVR2A (activin A receptor type 2A)
- LIF (LIF interleukin 6 family cytokine)
- ROS1 (ROS proto-oncogene 1, receptor tyrosine kinase)
- ABI1 (abl interactor 1)
- ACVR1B (activin A receptor type 1B)
- ANGPTL1 (angiopoietin like 1)
- FYN (FYN proto-oncogene, Src family tyrosine kinase)
- HCK (HCK proto-oncogene, Src family tyrosine kinase)
- FLT3 (fms related receptor tyrosine kinase 3)
- EPHA1 (EPH receptor A1)
- DOK4 (docking protein 4)
- SH2D6 (SH2 domain containing 6)
- TIE1 (tyrosine kinase with immunoglobulin like and EGF like domains 1)
- CD8B (CD8 subunit beta)
- JAK2 (Janus kinase 2)
- NTF4 (neurotrophin 4)
- NTRK3 (neurotrophic receptor tyrosine kinase 3)
- PTPRD (protein tyrosine phosphatase receptor type D)
- LCP2 (lymphocyte cytosolic protein 2)
- CLNK (cytokine dependent hematopoietic cell linker)
- NPPA (natriuretic peptide A)
- RAPGEF1 (Rap guanine nucleotide exchange factor 1)
- ALKAL2 (ALK and LTK ligand 2)
- MPZL1 (myelin protein zero like 1)
- CNKSR1 (connector enhancer of kinase suppressor of Ras 1)
- BLK (BLK proto-oncogene, Src family tyrosine kinase)
- MERTK (MER proto-oncogene, tyrosine kinase)
- SAMD12 (sterile alpha motif domain containing 12)
- ALKAL1 (ALK and LTK ligand 1)
- GUCY2F (guanylate cyclase 2F, retinal)
- DOK2 (docking protein 2)
- BMPR2 (bone morphogenetic protein receptor type 2)
- SRMS (src-related kinase lacking C-terminal regulatory tyrosine and N-terminal myristylation sites)
- PTPRT (protein tyrosine phosphatase receptor type T)
- MUSK (muscle associated receptor tyrosine kinase)
- MTSS1 (MTSS I-BAR domain containing 1)
- EFS (embryonal Fyn-associated substrate)
- NPPB (natriuretic peptide B)
- DDR1 (discoidin domain receptor tyrosine kinase 1)
- NPPC (natriuretic peptide C)
- CD8A (CD8 subunit alpha)
- SHC2 (SHC adaptor protein 2)
- AXL (AXL receptor tyrosine kinase)
- TEK (TEK receptor tyrosine kinase)
- JAK3 (Janus kinase 3)
- GUCA1B (guanylate cyclase activator 1B)
- FLT1 (fms related receptor tyrosine kinase 1)
- DOK6 (docking protein 6)
- CRK (CRK proto-oncogene, adaptor protein)
- YES1 (YES proto-oncogene 1, Src family tyrosine kinase)
- SHC4 (SHC adaptor protein 4)
- AHI1 (Abelson helper integration site 1)
- FRS2 (fibroblast growth factor receptor substrate 2)
- PDGFRA (platelet derived growth factor receptor alpha)
- FRK (fyn related Src family tyrosine kinase)
- NTRK1 (neurotrophic receptor tyrosine kinase 1)
- BLNK (B cell linker)
- DDR2 (discoidin domain receptor tyrosine kinase 2)
- NRG1 (neuregulin 1)
- DOK1 (docking protein 1)
- LCK (LCK proto-oncogene, Src family tyrosine kinase)
- EPHA2 (EPH receptor A2)
- CASS4 (Cas scaffold protein family member 4)
- ERBB4 (erb-b2 receptor tyrosine kinase 4)
- GUCY2D (guanylate cyclase 2D, retinal)
- NPRL2 (NPR2 like, GATOR1 complex subunit)
- LTK (leukocyte receptor tyrosine kinase)
- SHC3 (SHC adaptor protein 3)
- GFRA2 (GDNF family receptor alpha 2)
- LYN (LYN proto-oncogene, Src family tyrosine kinase)
- CSF1 (colony stimulating factor 1)
- ALK (ALK receptor tyrosine kinase)
- FLT4 (fms related receptor tyrosine kinase 4)
- NTF3 (neurotrophin 3)
- GUCY2C (guanylate cyclase 2C)
- PIK3CB (phosphatidylinositol-4,5-bisphosphate 3-kinase catalytic subunit beta)
- BDNF (brain derived neurotrophic factor)
- RET (ret proto-oncogene)
- DOK5 (docking protein 5)
- CD7 (CD7 molecule)
- NRTN (neurturin)
- ACVR2B (activin A receptor type 2B)
- CD4 (CD4 molecule)
- NPR1 (natriuretic peptide receptor 1)
- C1D (C1D nuclear receptor corepressor)
- GP6 (glycoprotein VI platelet)
- TRIO (trio Rho guanine nucleotide exchange factor)
- ERBB2 (erb-b2 receptor tyrosine kinase 2)
- POLR1G (RNA polymerase I subunit G)
- RORA (RAR related orphan receptor A)
- PTPRF (protein tyrosine phosphatase receptor type F)
- SAMD10 (sterile alpha motif domain containing 10)
- NHERF4 (NHERF family PDZ scaffold protein 4)
- PTPRG (protein tyrosine phosphatase receptor type G)
- MST1R (macrophage stimulating 1 receptor)

Set: enzyme-linked receptor protein signaling pathway
Link: http://amigo.geneontology.org/amigo/term/GO:0007167
